Relations of Homo sapiens LYZL2 in curated interaction databases, through Pathway Commons

LYZL2 interacts with ADAM9 (IntAct/BioGRID) [PMID 28514442, 33961781]; ADAMTS2 (BioGRID) [PMID 33961781]; ANTXR1 (BioGRID) [PMID 33961781]; ARSG (IntAct/BioGRID) [PMID 28514442, 33961781]; ART5 (BioGRID) [PMID 33961781]; ASPH (IntAct/BioGRID) [PMID 28514442, 33961781]; ATP1A3 (BioGRID) [PMID 33961781]; B4GALNT4 (IntAct/BioGRID) [PMID 28514442]; C1QL4 (IntAct/BioGRID) [PMID 28514442]; CACNA2D2 (BioGRID) [PMID 33961781]; CDC42EP1 (BioGRID) [PMID 33961781]; CERCAM (IntAct/BioGRID) [PMID 28514442, 33961781]; CHST10 (IntAct/BioGRID) [PMID 28514442, 33961781]; CNTNAP3 (IntAct/BioGRID) [PMID 28514442, 33961781]; COL12A1 (BioGRID) [PMID 33961781]; COL14A1 (IntAct/BioGRID) [PMID 28514442, 33961781]; COL6A1 (BioGRID) [PMID 33961781]; COL6A2 (IntAct/BioGRID) [PMID 28514442, 33961781]; CRELD2 (IntAct/BioGRID) [PMID 28514442, 33961781]; CYBA (BioGRID) [PMID 33961781]; DCAF8 (BioGRID) [PMID 33961781]; DDX19B (BioGRID) [PMID 33961781]; DGCR2 (BioGRID) [PMID 33961781]; DNAJB9 (IntAct/BioGRID) [PMID 28514442, 33961781]; EDEM1 (IntAct/BioGRID) [PMID 28514442, 33961781].
LYZL2 interacts with EDEM3 (BioGRID) [PMID 33961781]; ENTPD5 (IntAct/BioGRID) [PMID 28514442, 33961781]; ERO1B (IntAct/BioGRID) [PMID 28514442, 33961781]; FAM234A (BioGRID) [PMID 33961781]; FIGNL1 (IntAct/BioGRID) [PMID 28514442, 33961781]; FKBP14 (IntAct/BioGRID) [PMID 28514442, 33961781]; FKBP7 (IntAct/BioGRID) [PMID 28514442, 33961781]; FSTL1 (IntAct/BioGRID) [PMID 28514442]; GALNS (IntAct/BioGRID) [PMID 28514442, 33961781]; GALNT1 (BioGRID) [PMID 33961781]; GALNT18 (IntAct/BioGRID) [PMID 28514442, 33961781]; GAS6 (IntAct/BioGRID) [PMID 28514442, 33961781]; GGT7 (BioGRID) [PMID 33961781]; GLB1L (IntAct/BioGRID) [PMID 28514442]; HECTD3 (IntAct/BioGRID) [PMID 28514442, 33961781]; HS6ST2 (BioGRID) [PMID 33961781]; HSP90B1 (IntAct/BioGRID) [PMID 28514442]; HSPA5 (IntAct/BioGRID) [PMID 28514442]; IGF1R (IntAct/BioGRID) [PMID 28514442]; IL17RA (BioGRID) [PMID 33961781]; ITGAV (IntAct/BioGRID) [PMID 28514442, 33961781]; LAMB1 (IntAct/BioGRID) [PMID 28514442, 33961781]; LAMB2 (IntAct/BioGRID) [PMID 28514442, 33961781]; LOXL2 (IntAct/BioGRID) [PMID 28514442, 33961781]; LRP11 (IntAct/BioGRID) [PMID 28514442, 33961781].
LYZL2 interacts with MAN2A1 (IntAct/BioGRID) [PMID 28514442]; MAN2A2 (IntAct/BioGRID) [PMID 28514442, 33961781]; MANBA (IntAct/BioGRID) [PMID 28514442]; MGAT5 (IntAct/BioGRID) [PMID 28514442, 33961781]; MRC2 (IntAct/BioGRID) [PMID 28514442]; NAGLU (IntAct/BioGRID) [PMID 28514442]; NLGN2 (IntAct/BioGRID) [PMID 28514442, 33961781]; NOMO1 (BioGRID) [PMID 33961781]; NPTX1 (IntAct/BioGRID) [PMID 28514442, 33961781]; OS9 (IntAct/BioGRID) [PMID 28514442, 33961781]; PCYOX1L (IntAct/BioGRID) [PMID 28514442, 33961781]; PDIA4 (BioGRID) [PMID 33961781]; POGLUT1 (IntAct/BioGRID) [PMID 28514442, 33961781]; POTEF (BioGRID) [PMID 33961781]; PROS1 (IntAct/BioGRID) [PMID 28514442, 33961781]; PRSS8 (BioGRID) [PMID 33961781]; RHOF (BioGRID) [PMID 33961781]; RSPRY1 (IntAct/BioGRID) [PMID 28514442, 33961781]; SEL1L (BioGRID) [PMID 33961781]; SELENON (IntAct/BioGRID) [PMID 28514442, 33961781]; SLC30A9 (BioGRID) [PMID 33961781]; SULF1 (IntAct/BioGRID) [PMID 28514442, 33961781]; TAFAZZIN (BioGRID) [PMID 33961781]; TAPBP (BioGRID) [PMID 33961781]; TMEM67 (IntAct/BioGRID) [PMID 28514442, 33961781].
LYZL2 interacts with TMTC3 (IntAct/BioGRID) [PMID 28514442, 33961781]; TTC17 (IntAct/BioGRID) [PMID 28514442, 33961781]; TUBA1A (BioGRID) [PMID 33961781]; TUBA4A (IntAct/BioGRID) [PMID 28514442]; TXNDC11 (BioGRID) [PMID 33961781]; TXNDC16 (IntAct/BioGRID) [PMID 28514442, 33961781]; UGGT2 (BioGRID) [PMID 33961781]; VWDE (IntAct/BioGRID) [PMID 28514442, 33961781]; ZZEF1 (IntAct/BioGRID) [PMID 28514442, 33961781].